Organism: Macaca mulatta
Source: Gene Ontology annotations
Aspect: biological process
Evidence codes: IBA biological aspect of ancestor; IEA electronic annotation

Genes annotated directly (2):
- WDR6 (WD repeat domain 6): involved in, IBA; IEA
- FTSJ1 (FtsJ RNA 2'-O-methyltransferase 1): involved in, IEA; IBA

GO term: wobble position ribose methylation
The process in which the ribose base of the nucleotide at position 34 in the anticodon of a tRNA is post-transcriptionally methylated at the 2'O position.
Identifier: GO:0002130
Parent terms: is a tRNA nucleoside ribose methylation
